Organism: Saccharomyces cerevisiae
Source: YeastEnrichr library GO Cellular Component 2018
Set type: genes annotated to a Gene Ontology cellular component

Genes (14):
BOS1, GRH1, NEL1, SAR1, SEC13, SEC16, SEC22, SEC23, SEC24, SEC31, SFB2, SFB3, USO1, VTI1

Set: ER to Golgi transport vesicle membrane (GO:0012507)
